# NFE2L1 (NFE2 like bZIP transcription factor 1)

Organism: Homo sapiens
Source: ChEA3, Enrichr query co-occurrence library
Content: the 300 genes that most often appear with the factor in gene lists submitted for enrichment analysis

Co-occurring genes (299):
NCOA3, BHLHE40, ITM2C, PRNP, MTCH1, PXDN, FTH1, CTDSP2, DDR2, DDIT4, ACTB, EGR1, TXNIP, HSPA8, SQSTM1, PKM, GAPDH, VEGFA, SLC38A2, ATF4, APP, CDKN1A, HOOK2, CEBPB, TRAF3,
ALDOA, HSPA5, AHNAK, JUN, MRPS7, EEF2, FOS, GNPDA1, SLC3A2, SLC7A5, SGK1, UBC, HSP90AB1, MRPS12, DUSP12, P4HB, VIM, MYH9, EPRS1, DPYSL2, KLF6, FLNB, ACTG1, MKNK2, EEF1A1,
LDHA, YWHAZ, NDRG1, PRKCSH, SPARC, NFKBIA, ANXA2, ZFP36L1, RTN4, EIF1, CTSB, ENO1, XBP1P1, GRN, HSPB1, HSP90AA1, BTG1, TSC22D1, DNPEP, B2M, ATP2A2, ATP1A1, DDOST, HERPUD1, STAT3,
HOOK1, LGALS1, TUBB2A, MLF2, POLR1G, TUBA1B, EIF4A2, GNAS, FN1, APLP2, JUND, GSN, CLIC4, FASN, HSP90B1, ACTN4, ACTN1, TUBA1A, EPAS1, JUNB, CCND1, CALR, DYNC1H1, CTSD, MYC,
ID3, SLC2A1, CSTB, LAMC1, GADD45A, PLEC, KLF4, CD44, LAMP1, MCL1, DDIT3, HIF1A, IER3, LRIG1, TIMP2, NUPR1, SLC38A1, BTG2, PABPC1, ITM2B, CLTC, ASNS, AARS1, GDF15, TSC22D3,
RHOB, SERPINH1, RPL3, SDC4, ID1, DUSP6, TMBIM6, GLUL, AURKB, SLC22A5, LDLR, ATF3, LMNA, FOXO3, DST, ITGB1, TPM1, FLNA, HSPD1, IFITM3, STAT1, ZFP36, FADS1, SPTBN1, PTMA,
CD81, LASP1, HHAT, ATP1B1, MTHFD2, HSPA9, FOSL2, TIMP3, KPNB1, CSDE1, YWHAG, PSAT1, SPTAN1, TPI1, LAPTM4A, S100A10, YBX1, DLEC1, ATP5F1B, CANX, ERRFI1, MAP1LC3B, TFRC, THBS1, MAT2A,
GABARAPL1, CCN2, LGALS3BP, RPS24, TPT1, TAGLN2, GARS1, MT2A, CFL1, SERPINB8, CSRP1, SLC1A5, YBX3, GPX4, SREBF1, DDX5, SOX4, SLC25A21, PRDX1, NCOR2, HNRNPA2B1, CKB, EIF4B, RPLP0, ANXA5,
PPIA, BSG, CITED2, CLU, CTNNB1, EIF4G1, TNS1, CLSTN1, LGALS3, H1-2, EIF5A, PDPK1, PTPRF, NPM1, ACLY, BCL6, SERPINE2, CD9, NUCLEOLIN, CAV1, EIF4G2, SERINC1, PTTG1IP, ZFP36L2, WNK1,
NFE2L2, WARS1, ANXA1, C1D, PFN1, HNRNPU, PRKAR1A, CAPN2, IGF2R, VCL, PTP4A2, PPP1R15A, PGK1, H3-3B, ZMIZ1, RPS3, TXNRD1, KLF9, DSTN, ID2, FNDC3B, PDCD4, DAG1, NFIB, SARS2,
MXI1, CST3, CCND2, BRD2, ATP5F1A, BAG3, MSN, PHLDA1, ETS2, NARS1, CALU, CELSR1, PKN1, MORF4L2, IRF1, MBNL1, SLC25A3, S100A6, RAN, ARHGDIA, PIK3R1, PCBP1, MFGE8, RPL13A, SERPINE1,
GNAI2, MYCBP2, SLC7A1, INSIG1, IL6ST, RPS2, TNIP1, NFIC, SOD2, PLPP3, TOB1, IGFBP4, VCP, FTL, MEF2D, GNB1, TSPO, CCN1, KLF10, CD151, TCF7L2, IVNS1ABP, PGAP3, IQGAP1
